# inner chorionic layer

Organism: Drosophila melanogaster
Source: FlyBase phenotype annotations (phenotypic class, or the anatomical structure affected)

The middle layer that envelops the oocyte and forms part of the eggshell. It surrounds a thin wax layer, which in turn envelops the vitelline membrane. The inner chorionic layer is 40-50nm wide and consists of 8-10 crystalline sublayers that appear as horizontal striations, parallel to the oocyte surface and spaced at approximately 5nm.

Genes whose perturbation gives this phenotype (1):
- Fs(2)Ugr (Female sterile (2) Ugra): Fs(2)Ugr<1>

Identifier: FBbt:00000039
Parent terms: is a chorionic layer
